Organism: Dictyostelium discoideum
Source: Gene Ontology annotations
Aspect: biological process
Evidence codes: IBA biological aspect of ancestor; IEA electronic annotation

Genes annotated directly (2):
- DDB_G0268334 (hypothetical protein): involved in, IBA
- DDB_G0287165 (AAA ATPase domain-containing protein): involved in, IBA; IEA

GO term: microtubule severing
The process in which a microtubule is broken down into smaller segments. Severing enzymes remove dimers from the middle of the filament to create new ends, unlike depolymerizing kinesins that use ATP to uncap microtubules at their ends.
Identifier: GO:0051013
Parent terms: is a microtubule cytoskeleton organization
